# morphine withdrawal syndrome

Organism: Rattus norvegicus
Source: Rat Genome Database disease ontology annotations
Evidence codes: IDA direct assay; IEP expression pattern; IMP mutant phenotype; ISO sequence orthology

This disorder happens in human morphine-addicted patients after stopping the intake of morphine. Intense symptoms including anxiety, irritability, and various physical manifestations such as sweating, muscle aches, and gastrointestinal disturbances start within 8-12 hours after last intake and lasts 7-10 days. In model organisms such as mice and rats, symptoms of morphine withdrawal include "wet dog" shakes, teeth chatter, jumping, and ptosis.

Genes annotated directly (25):
- Arc (activity-regulated cytoskeleton-associated protein): treatment, IEP PMID:30550948
- Avp (arginine vasopressin): IEP PMID:23805290; ISO PMID:3556459
- Bad (BCL2-associated agonist of cell death): ISO PMID:16496378
- Bdnf (brain-derived neurotrophic factor): IEP PMID:24055683; IEP PMID:26567727; IEP PMID:30550948; 1 more
- Cartpt (CART prepropeptide): IEP PMID:26955782
- Creb1 (cAMP responsive element binding protein 1): treatment, IDA PMID:21171355
- Dbi (diazepam binding inhibitor, acyl-CoA binding protein): disease progression, IEP PMID:15950760
- Egr1 (early growth response 1): treatment, IEP PMID:30550948
- Fos (Fos proto-oncogene, AP-1 transcription factor subunit): IEP PMID:11122358; IEP PMID:12814374; IEP PMID:9460759
- Fyn (FYN proto-oncogene, Src family tyrosine kinase): ameliorates, ISO PMID:28818835
- Galr1 (galanin receptor 1): ISO PMID:10882839
- Gdnf (glial cell derived neurotrophic factor): IEP PMID:11798749
- Gfra1 (GDNF family receptor alpha 1): IEP PMID:11798749
- Gria1 (glutamate ionotropic receptor AMPA type subunit 1): IEP PMID:10822164; IEP PMID:19077125; IEP PMID:25716866; 1 more
- Nr3c2 (nuclear receptor subfamily 3, group C, member 2): treatment, IMP PMID:25308750
- Ntrk2 (neurotrophic receptor tyrosine kinase 2): IEP PMID:24055683; IMP PMID:32860885 | treatment, IMP PMID:26567727
- Oprd1 (opioid receptor, delta 1): IMP PMID:12814374
- Oprk1 (opioid receptor, kappa 1): IMP PMID:12814374
- Oprm1 (opioid receptor, mu 1): IMP PMID:12814374 | ameliorates, ISO PMID:28818835
- Per2 (period circadian regulator 2): ameliorates, ISO PMID:20434889
- Pnoc (prepronociceptin): IEP PMID:12093594 | ameliorates, IDA PMID:15464192; IMP PMID:10680585
- Pomc (proopiomelanocortin): IEP PMID:18180322; IEP PMID:23805290; IEP PMID:8883945
- Slc1a2 (solute carrier family 1 member 2): treatment, IMP PMID:14750980
- Src (SRC proto-oncogene, non-receptor tyrosine kinase): ameliorates, ISO PMID:28818835
- Trpv1 (transient receptor potential cation channel, subfamily V, member 1): treatment, IMP PMID:31998461

Identifier: DOID:9005111
Synonyms: morphine withdrawal disorder
Parent terms: is a opiate withdrawal syndrome
